Organism: Gallus gallus
Source: Gene Ontology annotations
Aspect: biological process
Evidence codes: IBA biological aspect of ancestor; IEA electronic annotation; ISS sequence or structural similarity

Genes annotated directly (4):
- GCK (glucokinase): involved in, IBA; IEA
- IL6 (interleukin 6): involved in, ISS
- MTNR1B (melatonin receptor 1B): involved in, IBA; IEA
- SSTR5 (somatostatin receptor 5): involved in, IBA

Genes annotated directly: involved in, IEA (13):
G6PC2, GIP, A0A8V0ZSH6, INFG, RFX6, KCNJ11, A0A8V0X7R9, HADH, HNF4A, PICK1, CLOCK, NOS2, SYT7

Further genes annotated to more specific terms (43):
IGF1, LRRC8A, INHBB, TM7SF3, NR1D1, KCNK16, LOC107051846, FOXO1, TRPM5, ADCY8, BRSK1, GPER1, SIRT4, CAPN10, ABCC8, RBP4, GPRC6A, AACS, MLXIPL, GCG, SLC2A2, KLF7, CHGA, ADRA2A, REST,
DOC2B, CACNG4, C2CD2L, TCF7L2, MCU, EFNA5, STXBP4, GNAZ, A0A8V0YJ50, FAM3D, RAC1, SRRM3, A0A8V0XY91, CCN3, ADCY5, ISL1, NEUROD1, CACNA2D1

GO term: regulation of insulin secretion
Any process that modulates the frequency, rate or extent of the regulated release of insulin.
Identifier: GO:0050796
Parent terms: is a regulation of protein secretion; is a regulation of peptide hormone secretion
Regulates: regulates insulin secretion
Child terms with annotated genes: positive regulation of insulin secretion (27); negative regulation of insulin secretion (15); regulation of insulin secretion involved in cellular response to glucose stimulus (19)
